Set: Glycosyl transferase, family 10
Species: Homo sapiens
Database: Harmonizome dataset InterPro Predicted Protein Domain Annotations
Link: https://www.ebi.ac.uk/interpro/entry/IPR001503
Set type: protein domain
Association: protein-protein domain associations by sequence similarity to domain signatures
Measurement: association by computational motif search

Genes (8):
FUT4, FUT9, POFUT3, FUT3, POFUT4, FUT6, FUT5, FUT7
